Relations of Homo sapiens TAP1 in curated interaction databases, through Pathway Commons

TAP1 interacts with ABCD3 (BioGRID) [PMID 22939629]; ALYREF (IntAct) [PMID 19165146]; APLNR (BioGRID) [PMID 33961781]; AQP3 (BioGRID) [PMID 33961781]; AQP6 (IntAct/BioGRID) [PMID 32296183]; ATG5 (BioGRID) [PMID 33024031]; ATL3 (IntAct/BioGRID) [PMID 26496610]; ATP2A2 (IntAct/BioGRID) [PMID 30833792]; AUP1 (BioGRID) [PMID 33961781]; B2M (IntAct/BioGRID) [PMID 17055437, 18802093]; B3GNT3 (BioGRID) [PMID 33961781]; BCL2 (BioGRID) [PMID 33961781]; BRICD5 (BioGRID) [PMID 33961781]; BSCL2 (BioGRID) [PMID 33961781]; CA9 (BioGRID) [PMID 28692057]; CALR (IntAct/BioGRID/HPRD) [PMID 10508608, 11823531, 17055437]; CANX (IntAct/BioGRID) [PMID 11823531, 30833792, 35271311]; CCDC47 (BioGRID) [PMID 35271311]; CCDC8 (BioGRID) [PMID 24711643]; CDC42 (BioGRID) [PMID 31871319]; CHRM3 (IntAct/BioGRID) [PMID 28298427]; CHRNA1 (BioGRID) [PMID 33961781]; CLEC4E (BioGRID) [PMID 33961781]; CMTM5 (BioGRID) [PMID 33961781]; COPB1 (BioGRID) [PMID 11884415].
TAP1 interacts with COPG1 (BioGRID) [PMID 11884415]; CREB3 (IntAct/BioGRID) [PMID 21516116]; CYB5B (IntAct/BioGRID) [PMID 30833792]; CYC1 (BioGRID) [PMID 22939629]; DLST (IntAct/BioGRID) [PMID 29128334]; EFNA5 (BioGRID) [PMID 33961781]; EMD (IntAct/BioGRID) [PMID 30833792]; ERGIC3 (IntAct/BioGRID) [PMID 32296183]; ERP27 (IntAct) [PMID 18802093]; ERVFRD-1 (IntAct/BioGRID) [PMID 32296183]; ESR1 (HPRD) [PMID 9774463]; EZH2 (BioGRID) [PMID 36517590]; F2RL1 (BioGRID) [PMID 33961781]; FFAR1 (BioGRID) [PMID 33961781]; GADD45GIP1 (BioGRID) [PMID 22939629]; GAPDHS (BioGRID) [PMID 33961781]; GDI1 (BioGRID) [PMID 35271311]; GEMIN4 (IntAct/BioGRID) [PMID 32296183]; GOT1 (BioGRID) [PMID 33961781]; GPR12 (BioGRID) [PMID 33961781]; GPR152 (IntAct/BioGRID) [PMID 32296183]; GPR182 (BioGRID) [PMID 33961781]; GPR35 (BioGRID) [PMID 33961781]; GPR45 (BioGRID) [PMID 33961781]; GRPR (IntAct/BioGRID) [PMID 28514442, 33961781].
TAP1 interacts with HLA-A (BioGRID/HPRD) [PMID 10508608, 11884415, 17055437, 36136978]; HLA-B (BioGRID/HPRD) [PMID 10508608, 11823531]; HLA-E (HPRD) [PMID 9103419]; HLA-F (HPRD) [PMID 11169396]; HLA-G (BioGRID/HPRD) [PMID 9103419]; HMOX1 (BioGRID) [PMID 33961781]; HMOX2 (IntAct/BioGRID) [PMID 30833792, 33961781]; HSD3B7 (BioGRID) [PMID 34079125]; IGHM (BioGRID) [PMID 33961781]; INSRR (BioGRID) [PMID 33961781]; ISG15 (BioGRID) [PMID 33024031]; ISLR (BioGRID) [PMID 33961781]; KCNA2 (BioGRID) [PMID 33961781]; KLRD1 (BioGRID) [PMID 33961781]; KRTAP4-12 (IntAct/BioGRID/HPRD) [PMID 16189514]; LCE2C (IntAct/BioGRID) [PMID 32296183]; LDLRAD1 (BioGRID) [PMID 33961781]; LMNA (BioGRID) [PMID 24623722]; LPAR2 (BioGRID) [PMID 33961781]; LTN1 (IntAct/BioGRID) [PMID 26496610]; MAP1LC3B (BioGRID) [PMID 33545068]; MBOAT1 (IntAct/BioGRID) [PMID 26496610]; MCAT (BioGRID) [PMID 22939629]; MDFI (IntAct/BioGRID/HPRD) [PMID 16189514]; MFSD4A (BioGRID) [PMID 33961781].
TAP1 interacts with MGARP (BioGRID) [PMID 33961781]; MRPL40 (BioGRID) [PMID 22939629]; MUL1 (IntAct/BioGRID) [PMID 21988832]; NUP42 (IntAct) [PMID 19165146]; OPALIN (BioGRID) [PMID 33961781]; OR2M7 (BioGRID) [PMID 33961781]; P2RY8 (BioGRID) [PMID 33961781]; P4HB (IntAct) [PMID 17055437]; PDIA2 (BioGRID/HPRD) [PMID 17055437]; PDIA3 (IntAct/BioGRID/HPRD) [PMID 9545232, 10508608, 11823531, 17055437, 30833792]; PIGH (BioGRID) [PMID 33961781]; PLEKHA4 (BioGRID) [PMID 31091453]; PSMB5 (HPRD) [PMID 15488952]; PSMB8 (IntAct/BioGRID/HPRD) [PMID 15488952]; PSMB9 (IntAct) [PMID 15488952]; RDH11 (IntAct/BioGRID) [PMID 30833792]; RHOA (BioGRID) [PMID 31871319]; RNF19B (IntAct/BioGRID) [PMID 32296183]; RNF4 (BioGRID) [PMID 29180619]; RPS6KA1 (BioGRID) [PMID 31678930]; SDHA (BioGRID) [PMID 22939629]; SFXN1 (BioGRID) [PMID 22939629]; SHISAL1 (BioGRID) [PMID 33961781]; SLC10A1 (IntAct/BioGRID) [PMID 32296183]; SLC10A6 (IntAct/BioGRID) [PMID 32296183].
TAP1 interacts with SLC22A4 (BioGRID) [PMID 33961781]; SLC22A9 (BioGRID) [PMID 33961781]; SLC33A1 (IntAct/BioGRID) [PMID 26496610]; SLC35C2 (IntAct/BioGRID) [PMID 32296183]; SRSF3 (BioGRID) [PMID 22939629]; SSMEM1 (IntAct/BioGRID) [PMID 32296183]; SSUH2 (BioGRID) [PMID 33961781]; TAP2 (IntAct/DIP/BioGRID/HPRD) [PMID 9103419, 10508608, 11381133, 12213826, 16828748, 17055437 and 8 more]; TAPBP (IntAct/BioGRID/HPRD) [PMID 10508608, 11823531, 11884415, 12213826, 17055437, 18802093 and 1 more]; TCTN3 (IntAct/BioGRID) [PMID 26638075]; TDP2 (IntAct/BioGRID) [PMID 21988832]; TGOLN2 (BioGRID) [PMID 35696571]; THOC5 (IntAct) [PMID 19165146]; TLCD3A (BioGRID) [PMID 33961781]; TMEM14B (IntAct/BioGRID) [PMID 32296183]; TMEM184A (BioGRID) [PMID 33961781]; TMEM25 (BioGRID) [PMID 33961781]; TMEM63B (IntAct/BioGRID) [PMID 26496610]; TMEM9 (BioGRID) [PMID 33961781]; TMEM9B (BioGRID) [PMID 33961781]; TNRC6A (BioGRID) [PMID 28813667]; TOMM40 (IntAct/BioGRID) [PMID 30833792]; TRIM67 (BioGRID) [PMID 36215168]; TSPAN8 (BioGRID) [PMID 33961781]; VAPA (IntAct/BioGRID) [PMID 26496610].
TAP1 interacts with VAPB (BioGRID) [PMID 33961781]; VDAC2 (IntAct/BioGRID) [PMID 30833792]; VIPR1 (BioGRID) [PMID 33961781]; VIRMA (BioGRID) [PMID 29507755]; XRCC3 (IntAct/BioGRID) [PMID 26496610]; ZRANB1 (BioGRID) [PMID 35944360].
TAP1 is in a complex with JUND (CORUM) [PMID 8939957].